PFOCR Pathways 2023
Organism: Homo sapiens
Source: Enrichr
Each entry lists genes read from a pathway figure of a published paper.

PMC5541893 F3: AR, ANXA1, TH, FPR2, MPO, HIF1A, S100A8
PMC7877171 F3: NAMPT, PRDM1, LEPR, IGF1, PRDM11, SIRT3
PMC7189445 F1: PIGQ, NAGK, PGM3, OGT, UAP1, GPI
PMC7971348 F2: CLN3, APC, CDH1, SKP1, CDC20
PMC3890408 F2: BCR, GSK3B, CDK6, ID3, MDM4, PTEN, BMF, MDM2
PMC7982634 F4: MYD88, ECSIT, TOLLIP, TRADD, TNF, TRAF2, NLK
PMC6679009 F5: GSK3B, APC, STAT3, BAX, TNF
PMC7790891 F1: RB1, LOX, KEAP1, BAX, VCAM1, ICAM1
PMC6170637 F4: NLRP3, NOD1, NOD2, NLRC4, RPS2
PMC7803547 F2: APC, KEAP1, CD80, CD28, MTOR
PMC7526126 F1: IRF1, STAT1, MTOR, JAK1, JAK2
PMC7550629 F3: CDH5, TRPC6, TRPV4, TRPC1, TRPM8
PMC6199328 F8: CASP8, DAXX, STAT1, STAT3, FAS, FADD, JAK1, JAK2
PMC7942223 F2: AHCY, BHMT, MAT2B, MAT2A, TDG, MTHFR, MTR, TDG-PS
PMC7007672 F3: CEBPA, SMAD4, HHEX, CDH1, HNF4A, PROX1, GATA4, TBX3
PMC7412635 F7: RPS6, NOBOX, PTEN, FOXL2, GDF9
PMC8014301 F1: S1PR2, S1PR1, S1PR4, S1PR3, S1PR5
PMC7516134 F1: IL1B, CXCL12, IL6, CXCR4, IL6R
PMC5538118 F2: PDGFRA, PPARA, RHEB, PDGFA, TSC2, TSC1, FYN, MTOR
PMC7376204 F6: GSK3B, SESN2, PTEN, DEPTOR, MTOR
PMC7813757 F1: TLR1, CD4, TLR9, CTLA4, TLR7, TLR5, TLR4
PMC7047153 F1: TLR2, MYD88, CD4, IRF7, TLR7, C2
PMC7412373 F1: MAF, EBP, APC, CAT, TP53, PTEN, TLR4, SOX6
PMC7434793 F1: EGF, D630045J12RIK, KIAA1549, MAK, BRAF, MTOR, EGFR
PMC7317222 F6: CYP27A1, TH, CYP7B1, CYP46A1, CH25H, CYP39A1
PMC7800773 F1: RB1, CDK6, CDK4, MYC, CDK2
PMC7913036 F1: TF, CD163, CD4, HEPH, STAT3, TRF, LCN2, CP
PMC7713123 F1: TPI1, CLC, PGK1, RPS2, ENO2
PMC2738707 F1: EBP, SMAD4, TMPRSS6, STAT3, IL6R, HAMP, USF2, USF1
PMC7340679 F1: CCND1, XIAP, CDK4, CDK2, BCL2, BAX, BID, MCL1
PMC7554583 F2: VAPB, NLRP3, NLRC4, VDAC1, ATF5, MCU
PMC7356954 F1: AR, FH, ABI3, BIN2, ICE1, DAG1, RGL2, FLNB
PMC6908425 F4: RPIA, MAL, RPE, SDHD, CIT, SDHC
PMC6203150 F1: BAD, PTEN, TSC2, TSC1, PDK1, MTOR
PMC7485553 F1: ACE2, SARS1, ACE, FURIN, MAK, TMPRSS2
PMC7593950 F5: PIGF, IGFBP3, PLCG1, MTOR, CDC42
PMC2853371 F9: CD4, APC, CD28, MTOR, OTUB1
PMC7831272 F7: FGF7, TF, KIT, TRF, ANGPTL4, FABP1
PMC7796211 F2: MDM4, E4F1, BMI1, ATF4, MDM2
PMC7818013 F1: MDC1, RNF168, RIF1, ME2, ATM, RNF8
